GLI1
Homo sapiens, Enrichr library Enrichr Submissions TF-Gene Coocurrence

Set type: genes that most often occur with a transcription factor in gene lists submitted by users
Resource: http://amp.pharm.mssm.edu/Enrichr

Genes (299):
ABCA1, ACTA2, ADAMTS1, ADM, AHNAK, ALDH1A3, ALPL, ANGPTL4, ANPEP, APOE, AR, ATF3, ATP1A2, AURKB, AXIN2, AXL, BCL11A, BCL11B, BCL2, BCL6, BHLHE40, BIRC5, BMF, BMP4, BTG2,
C1QTNF1, C3, CACNA1A, CACNA1G, CAV1, CCDC80, CCL2, CCN1, CCN2, CCN3, CCN4, CCND1, CCND2, CD44, CDH1, CDH11, CDK6, CDKN1A, CDKN1C, CELSR1, CFH, CHEK2, CLDN1, COL11A1, COL12A1,
COL14A1, COL16A1, COL18A1, COL1A1, COL1A2, COL2A1, COL3A1, COL4A1, COL5A1, COL5A2, COL5A3, COL6A1, COL6A2, COL6A3, COLEC12, CPA4, CRABP2, CREB3L1, CRLF1, CTHRC1, CXCL10, CXCL12, CXCL14, CXCR4, CYP1B1,
CYP26B1, DACT1, DCN, DDIT4, DDR2, DHRS3, DLC1, DPYSL2, DUSP1, DUSP5, DUSP6, EBF1, EDN1, EDNRB, EFNA2, EGFR, EGR1, EGR2, EGR3, EMP1, ENPP2, EPAS1, EPHA2, ERBB3, ETS1,
ETV1, ETV4, ETV5, F2R, F3, FANCA, FAT4, FBLN1, FBLN2, FBLN5, FBN1, FGFR1, FGFR2, FGFR3, FKBP5, FLNC, FLRT2, FLT1, FN1, FOS, FOSB, FOXC1, FST, FSTL1, FZD2,
FZD7, FZD9, GADD45B, GAS1, GATA2, GATA3, GDF15, GEM, GFPT2, GJA1, GLI2, GLI3, GPC3, GPC4, GPX3, HAS2, HES1, HEY1, HEY2, HHAT, HHIP, HIC1, HMCN1, HMGA2, HMOX1,
HOOK1, HOOK2, HSPB1, HTRA1, ICAM1, ID1, ID2, ID3, ID4, IGF1, IGF2, IGFBP3, IGFBP4, IGFBP5, IGFBP6, IGFBP7, INHBA, IRS1, ITGA5, JUN, JUNB, KDR, KIT, KLF4, LEF1,
LGALS1, LIF, LOX, LOXL2, LPAR1, LPL, LRIG1, LRP1, LTBP1, LTBP2, LTBP4, LUM, MAF, MAFB, MCAM, MDK, MFAP4, MGP, MKI67, MLF2, MME, MMP14, MMP2, MMP9, MN1,
MRC2, MYB, MYC, MYCN, MYLK, NCOA3, NFATC4, NFIA, NGFR, NIBAN1, NOTCH3, NPPC, NR2F1, NR4A1, NR4A2, NRP2, NTRK2, OLFML3, OSER1, PCDH1, PCDHB16, PCOLCE, PDGFRA, PDGFRB, PDPK1,
PDPN, PGF, PIM1, PKN1, PLAGL1, PLAT, PLAU, PLK2, PLPP3, PLTP, PMP22, POLR2D, POSTN, PPARG, PPL, PRDM1, PRG2, PTCH1, PTGS2, PTN, PTP4A3, PTX3, PXDN, RUNX1, S1PR1,
SERPINB8, SERPINE1, SERPINE2, SERPINF1, SFN, SFRP1, SFRP2, SGK1, SLIT3, SMAD3, SMIM29, SMO, SNAI1, SNAI2, SOCS2, SOCS3, SOX2, SOX4, SOX9, SPARC, SPHK1, SPP1, STC2, SULF1, TAGLN,
TCF4, TCF7L1, TGFB2, TGFB3, TGFBI, TGM2, THBS1, THBS2, THY1, TIMP3, TINAGL1, TNC, TWIST1, TXNIP, UNC5B, VCAM1, VCAN, VDR, VEGFA, VIM, VSIG2, WNT5A, ZBTB16, ZEB2
